Phenotype: increased sternebra number
Species: Mus musculus
Database: Mouse Genome Informatics, Mammalian Phenotype annotations of single-gene genotypes
Description: increased average number of the segments of the primordial sternum of the embryo; these segments fuse to form the body of the adult vertebrate sternum
Identifier: MP:0012284
Parent terms: is a abnormal sternebra number

Genes whose perturbation gives this phenotype (7):
- Hoxa5 (homeobox A5): Hoxa5<tm1Rob>/Hoxa5<tm1Rob> PMID:7901120
- Hoxc4 (homeobox C4): Hoxc4<tm1Hsu>/Hoxc4<tm1Hsu> PMID:8626021
- Hoxc8 (homeobox C8): Hoxc8<tm1Phb>/Hoxc8<tm1Phb> PMID:11311170
- Kmt2a (lysine (K)-specific methyltransferase 2A): Kmt2a<tm1Djab>/Kmt2a<tm1Djab> PMID:16618927
- Rpl38 (ribosomal protein L38): Rpl38<Ts>/Rpl38<+>
- Tshz1 (teashirt zinc finger family member 1): Tshz1<tm1Core>/Tshz1<tm1Core> PMID:17586487
- Zbtb16 (zinc finger and BTB domain containing 16): Zbtb16<lu>/Zbtb16<lu>; Zbtb16<lu>/Zbtb16<+>
